# cysteine-type endopeptidase inhibitor activity involved in apoptotic process

Organism: Gallus gallus
Source: Gene Ontology annotations
Aspect: molecular function
Evidence codes: IBA biological aspect of ancestor; IEA electronic annotation; ISS sequence or structural similarity

Binds to and stops, prevents or reduces the activity of a cysteine-type endopeptidase involved in the apoptotic process.

Genes annotated directly (7):
- GAS6 (growth arrest specific 6): enables, IEA
- BIRC2 (baculoviral IAP repeat containing 2): enables, IBA
- TNFAIP8 (TNF alpha induced protein 8): enables, ISS; IBA
- VIL1 (villin 1): enables, IEA; ISS
- BIRC8 (baculoviral IAP repeat containing 8): enables, IBA
- BIRC7 (baculoviral IAP repeat containing 7): enables, IBA
- PRDX3 (peroxiredoxin 3): enables, IEA

Identifier: GO:0043027
Parent terms: is a cysteine-type endopeptidase regulator activity involved in apoptotic process
